microRNA set: ZNF346
Species: Homo sapiens
Database: miEAA, NPInter mature

microRNAs (2):
hsa-miR-149-3p hsa-miR-25-3p
